GO term: fatty-acyl-CoA synthase activity
Species: Sus scrofa
Database: Gene Ontology annotations
Description: Catalysis of the reaction: acetyl-CoA + n malonyl-CoA + 2n NADH + 2n NADPH + 4n H+ = a long-chain acyl-CoA + n CoA + n CO2 + 2n NAD+ + 2n NADP+.
Identifier: GO:0004321
Synonyms: fatty acyl CoA synthase activity
Parent terms: is a acyltransferase activity, transferring groups other than amino-acyl groups
Aspect: molecular function
Evidence codes: IBA biological aspect of ancestor

Genes annotated directly: enables, IBA (4):
ACSM3 LOC100510957 ACSM4 ACSM5
